microtubule associated complex (GO:0005875)
Homo sapiens, miEAA, GO Annotations indirect mature

microRNAs (560):
hsa-let-7a-2-3p, hsa-let-7b-5p, hsa-let-7c-3p, hsa-let-7c-5p, hsa-let-7g-3p, hsa-miR-1-3p, hsa-miR-100-5p, hsa-miR-101-3p, hsa-miR-103a-3p, hsa-miR-105-5p, hsa-miR-106a-5p, hsa-miR-106b-5p, hsa-miR-107, hsa-miR-10a-5p, hsa-miR-10b-5p, hsa-miR-1184, hsa-miR-1193, hsa-miR-1205, hsa-miR-1207-5p, hsa-miR-122-5p, hsa-miR-1224-3p, hsa-miR-1225-5p, hsa-miR-1226-3p, hsa-miR-1229-3p, hsa-miR-1229-5p,
hsa-miR-1236-5p, hsa-miR-1237-5p, hsa-miR-1238-3p, hsa-miR-1238-5p, hsa-miR-124-3p, hsa-miR-1250-3p, hsa-miR-1255a, hsa-miR-1255b-5p, hsa-miR-1257, hsa-miR-126-5p, hsa-miR-1266-5p, hsa-miR-1271-3p, hsa-miR-1273c, hsa-miR-1275, hsa-miR-1277-5p, hsa-miR-128-3p, hsa-miR-129-5p, hsa-miR-1290, hsa-miR-1296-3p, hsa-miR-1296-5p, hsa-miR-1297, hsa-miR-1303, hsa-miR-1304-3p, hsa-miR-1306-5p, hsa-miR-1307-3p,
hsa-miR-130a-3p, hsa-miR-130a-5p, hsa-miR-130b-3p, hsa-miR-130b-5p, hsa-miR-132-3p, hsa-miR-135b-5p, hsa-miR-136-5p, hsa-miR-137-3p, hsa-miR-138-5p, hsa-miR-139-3p, hsa-miR-144-3p, hsa-miR-145-5p, hsa-miR-1468-3p, hsa-miR-147a, hsa-miR-148a-3p, hsa-miR-148a-5p, hsa-miR-148b-3p, hsa-miR-149-5p, hsa-miR-151a-3p, hsa-miR-1537-5p, hsa-miR-154-3p, hsa-miR-155-5p, hsa-miR-1587, hsa-miR-15a-5p, hsa-miR-15b-5p,
hsa-miR-16-1-3p, hsa-miR-16-5p, hsa-miR-17-3p, hsa-miR-17-5p, hsa-miR-181a-5p, hsa-miR-1827, hsa-miR-183-5p, hsa-miR-18a-5p, hsa-miR-1909-5p, hsa-miR-190a-3p, hsa-miR-1910-3p, hsa-miR-1911-5p, hsa-miR-1913, hsa-miR-192-3p, hsa-miR-192-5p, hsa-miR-193b-3p, hsa-miR-195-5p, hsa-miR-196a-5p, hsa-miR-197-3p, hsa-miR-197-5p, hsa-miR-19b-3p, hsa-miR-200c-5p, hsa-miR-205-3p, hsa-miR-2052, hsa-miR-20a-5p,
hsa-miR-20b-5p, hsa-miR-21-5p, hsa-miR-210-3p, hsa-miR-212-3p, hsa-miR-214-3p, hsa-miR-215-5p, hsa-miR-216a-3p, hsa-miR-216b-5p, hsa-miR-217-5p, hsa-miR-218-1-3p, hsa-miR-218-2-3p, hsa-miR-218-5p, hsa-miR-219a-2-3p, hsa-miR-219a-5p, hsa-miR-22-3p, hsa-miR-221-3p, hsa-miR-222-3p, hsa-miR-222-5p, hsa-miR-224-5p, hsa-miR-23a-3p, hsa-miR-23b-3p, hsa-miR-23c, hsa-miR-24-3p, hsa-miR-2467-3p, hsa-miR-25-3p,
hsa-miR-2682-3p, hsa-miR-2682-5p, hsa-miR-26a-5p, hsa-miR-26b-5p, hsa-miR-27a-3p, hsa-miR-27b-3p, hsa-miR-27b-5p, hsa-miR-296-3p, hsa-miR-298, hsa-miR-29b-3p, hsa-miR-300, hsa-miR-301a-3p, hsa-miR-301b-3p, hsa-miR-302a-3p, hsa-miR-302b-3p, hsa-miR-302c-3p, hsa-miR-302d-3p, hsa-miR-302e, hsa-miR-30a-3p, hsa-miR-30a-5p, hsa-miR-30b-5p, hsa-miR-30c-5p, hsa-miR-30d-3p, hsa-miR-30d-5p, hsa-miR-30e-3p,
hsa-miR-30e-5p, hsa-miR-3120-3p, hsa-miR-3123, hsa-miR-3125, hsa-miR-3132, hsa-miR-3145-3p, hsa-miR-3147, hsa-miR-3148, hsa-miR-3151-5p, hsa-miR-3156-3p, hsa-miR-3157-3p, hsa-miR-3158-5p, hsa-miR-3165, hsa-miR-3184-5p, hsa-miR-3187-3p, hsa-miR-32-5p, hsa-miR-324-3p, hsa-miR-328-3p, hsa-miR-328-5p, hsa-miR-329-3p, hsa-miR-331-3p, hsa-miR-335-5p, hsa-miR-338-3p, hsa-miR-339-5p, hsa-miR-342-3p,
hsa-miR-346, hsa-miR-34a-5p, hsa-miR-34b-5p, hsa-miR-34c-5p, hsa-miR-3606-3p, hsa-miR-3609, hsa-miR-361-5p, hsa-miR-3612, hsa-miR-3613-3p, hsa-miR-3616-3p, hsa-miR-3617-5p, hsa-miR-362-3p, hsa-miR-3620-5p, hsa-miR-3621, hsa-miR-363-3p, hsa-miR-3646, hsa-miR-3650, hsa-miR-3651, hsa-miR-3663-5p, hsa-miR-3664-3p, hsa-miR-3664-5p, hsa-miR-3666, hsa-miR-3667-3p, hsa-miR-367-3p, hsa-miR-3671,
hsa-miR-3672, hsa-miR-3677-5p, hsa-miR-3681-3p, hsa-miR-3683, hsa-miR-3688-3p, hsa-miR-3691-5p, hsa-miR-370-5p, hsa-miR-371a-5p, hsa-miR-371b-5p, hsa-miR-372-3p, hsa-miR-372-5p, hsa-miR-373-3p, hsa-miR-373-5p, hsa-miR-374a-5p, hsa-miR-374b-5p, hsa-miR-374c-5p, hsa-miR-375-3p, hsa-miR-377-5p, hsa-miR-378g, hsa-miR-380-3p, hsa-miR-381-3p, hsa-miR-382-3p, hsa-miR-3911, hsa-miR-3913-3p, hsa-miR-3915,
hsa-miR-3916, hsa-miR-3924, hsa-miR-3928-3p, hsa-miR-3937, hsa-miR-3938, hsa-miR-3940-5p, hsa-miR-3941, hsa-miR-3943, hsa-miR-3960, hsa-miR-3974, hsa-miR-411-5p, hsa-miR-423-5p, hsa-miR-4256, hsa-miR-4257, hsa-miR-4282, hsa-miR-4284, hsa-miR-4286, hsa-miR-4288, hsa-miR-4292, hsa-miR-4295, hsa-miR-4301, hsa-miR-4303, hsa-miR-4308, hsa-miR-431-5p, hsa-miR-4310,
hsa-miR-4323, hsa-miR-4421, hsa-miR-4425, hsa-miR-4428, hsa-miR-4429, hsa-miR-4433b-3p, hsa-miR-4433b-5p, hsa-miR-4434, hsa-miR-4435, hsa-miR-4436b-5p, hsa-miR-4446-3p, hsa-miR-4447, hsa-miR-4450, hsa-miR-4452, hsa-miR-4455, hsa-miR-4463, hsa-miR-4465, hsa-miR-4472, hsa-miR-4475, hsa-miR-4481, hsa-miR-4488, hsa-miR-4492, hsa-miR-4497, hsa-miR-4498, hsa-miR-4499,
hsa-miR-449a, hsa-miR-449b-5p, hsa-miR-449c-5p, hsa-miR-4503, hsa-miR-4505, hsa-miR-4507, hsa-miR-450a-5p, hsa-miR-450b-3p, hsa-miR-4510, hsa-miR-4516, hsa-miR-4518, hsa-miR-4519, hsa-miR-4524a-3p, hsa-miR-4525, hsa-miR-4530, hsa-miR-4531, hsa-miR-454-3p, hsa-miR-455-3p, hsa-miR-4635, hsa-miR-4638-5p, hsa-miR-4645-5p, hsa-miR-4649-3p, hsa-miR-4651, hsa-miR-4656, hsa-miR-4658,
hsa-miR-4665-5p, hsa-miR-4668-5p, hsa-miR-4673, hsa-miR-4675, hsa-miR-4688, hsa-miR-4691-5p, hsa-miR-4695-5p, hsa-miR-4697-5p, hsa-miR-4701-5p, hsa-miR-4711-5p, hsa-miR-4714-5p, hsa-miR-4716-5p, hsa-miR-4718, hsa-miR-4719, hsa-miR-4720-3p, hsa-miR-4723-5p, hsa-miR-4734, hsa-miR-4741, hsa-miR-4742-3p, hsa-miR-4745-5p, hsa-miR-4750-3p, hsa-miR-4753-5p, hsa-miR-4755-3p, hsa-miR-4758-5p, hsa-miR-4760-3p,
hsa-miR-4762-3p, hsa-miR-4763-3p, hsa-miR-4765, hsa-miR-4766-3p, hsa-miR-4772-3p, hsa-miR-4781-3p, hsa-miR-4782-3p, hsa-miR-4793-5p, hsa-miR-4795-3p, hsa-miR-4796-3p, hsa-miR-4797-5p, hsa-miR-483-3p, hsa-miR-484, hsa-miR-486-3p, hsa-miR-487a-3p, hsa-miR-491-5p, hsa-miR-493-3p, hsa-miR-493-5p, hsa-miR-498-5p, hsa-miR-4999-5p, hsa-miR-5001-5p, hsa-miR-5007-5p, hsa-miR-5009-3p, hsa-miR-500b-3p, hsa-miR-5010-5p,
hsa-miR-5011-5p, hsa-miR-504-3p, hsa-miR-504-5p, hsa-miR-505-3p, hsa-miR-5089-5p, hsa-miR-510-3p, hsa-miR-511-5p, hsa-miR-513a-3p, hsa-miR-513a-5p, hsa-miR-513c-3p, hsa-miR-514a-5p, hsa-miR-5186, hsa-miR-5193, hsa-miR-519a-3p, hsa-miR-519b-3p, hsa-miR-519c-3p, hsa-miR-519d-3p, hsa-miR-520a-3p, hsa-miR-520b-3p, hsa-miR-520c-3p, hsa-miR-520d-3p, hsa-miR-520e-3p, hsa-miR-526b-3p, hsa-miR-532-3p, hsa-miR-541-3p,
hsa-miR-541-5p, hsa-miR-545-5p, hsa-miR-548a-3p, hsa-miR-548ac, hsa-miR-548ae-3p, hsa-miR-548ah-3p, hsa-miR-548ah-5p, hsa-miR-548aj-3p, hsa-miR-548am-3p, hsa-miR-548aq-3p, hsa-miR-548ar-3p, hsa-miR-548az-3p, hsa-miR-548bb-3p, hsa-miR-548d-3p, hsa-miR-548e-3p, hsa-miR-548f-3p, hsa-miR-548h-3p, hsa-miR-548j-3p, hsa-miR-548l, hsa-miR-548m, hsa-miR-548n, hsa-miR-548p, hsa-miR-548s, hsa-miR-548x-3p, hsa-miR-548z,
hsa-miR-550a-3-5p, hsa-miR-550a-3p, hsa-miR-550a-5p, hsa-miR-550b-2-5p, hsa-miR-550b-3p, hsa-miR-551b-3p, hsa-miR-555, hsa-miR-5582-3p, hsa-miR-5587-3p, hsa-miR-562, hsa-miR-567, hsa-miR-5692a, hsa-miR-5693, hsa-miR-5697, hsa-miR-5698, hsa-miR-5699-3p, hsa-miR-5703, hsa-miR-574-5p, hsa-miR-5787, hsa-miR-588, hsa-miR-591, hsa-miR-603, hsa-miR-607, hsa-miR-6077, hsa-miR-6079,
hsa-miR-608, hsa-miR-6083, hsa-miR-6086, hsa-miR-6124, hsa-miR-6127, hsa-miR-6128, hsa-miR-6129, hsa-miR-6130, hsa-miR-6131, hsa-miR-6132, hsa-miR-6133, hsa-miR-615-3p, hsa-miR-616-3p, hsa-miR-616-5p, hsa-miR-625-5p, hsa-miR-627-3p, hsa-miR-630, hsa-miR-632, hsa-miR-641, hsa-miR-644a, hsa-miR-6499-3p, hsa-miR-650, hsa-miR-6511a-5p, hsa-miR-6513-5p, hsa-miR-6516-5p,
hsa-miR-654-5p, hsa-miR-655-3p, hsa-miR-656-3p, hsa-miR-656-5p, hsa-miR-659-3p, hsa-miR-660-3p, hsa-miR-665, hsa-miR-670-3p, hsa-miR-670-5p, hsa-miR-6721-5p, hsa-miR-6728-5p, hsa-miR-6731-5p, hsa-miR-6732-3p, hsa-miR-6732-5p, hsa-miR-6741-3p, hsa-miR-6742-5p, hsa-miR-6743-5p, hsa-miR-6744-5p, hsa-miR-6748-3p, hsa-miR-6749-3p, hsa-miR-675-5p, hsa-miR-6752-5p, hsa-miR-6755-3p, hsa-miR-6756-5p, hsa-miR-6758-3p,
hsa-miR-6759-3p, hsa-miR-6760-5p, hsa-miR-6762-3p, hsa-miR-6766-3p, hsa-miR-6766-5p, hsa-miR-6769a-3p, hsa-miR-6769a-5p, hsa-miR-6769b-5p, hsa-miR-6770-5p, hsa-miR-6771-3p, hsa-miR-6773-3p, hsa-miR-6776-3p, hsa-miR-6781-3p, hsa-miR-6782-3p, hsa-miR-6782-5p, hsa-miR-6790-3p, hsa-miR-6790-5p, hsa-miR-6791-5p, hsa-miR-6792-3p, hsa-miR-6792-5p, hsa-miR-6793-5p, hsa-miR-6795-5p, hsa-miR-6796-3p, hsa-miR-6796-5p, hsa-miR-6807-3p,
hsa-miR-6809-5p, hsa-miR-6821-3p, hsa-miR-6829-5p, hsa-miR-6836-5p, hsa-miR-6840-3p, hsa-miR-6842-5p, hsa-miR-6843-3p, hsa-miR-6848-3p, hsa-miR-6849-3p, hsa-miR-6859-5p, hsa-miR-6860, hsa-miR-6864-3p, hsa-miR-6866-5p, hsa-miR-6867-5p, hsa-miR-6870-5p, hsa-miR-6873-5p, hsa-miR-6878-5p, hsa-miR-6879-3p, hsa-miR-6882-3p, hsa-miR-6885-5p, hsa-miR-6886-3p, hsa-miR-6887-5p, hsa-miR-6890-3p, hsa-miR-6892-5p, hsa-miR-7-1-3p,
hsa-miR-7-2-3p, hsa-miR-7-5p, hsa-miR-7109-5p, hsa-miR-7110-5p, hsa-miR-7111-5p, hsa-miR-7112-3p, hsa-miR-7157-5p, hsa-miR-7162-3p, hsa-miR-762, hsa-miR-766-3p, hsa-miR-769-3p, hsa-miR-7846-3p, hsa-miR-7847-3p, hsa-miR-7853-5p, hsa-miR-8055, hsa-miR-8064, hsa-miR-8072, hsa-miR-8077, hsa-miR-8085, hsa-miR-8485, hsa-miR-874-3p, hsa-miR-877-3p, hsa-miR-877-5p, hsa-miR-885-5p, hsa-miR-9-5p,
hsa-miR-922, hsa-miR-924, hsa-miR-92a-2-5p, hsa-miR-92a-3p, hsa-miR-92b-3p, hsa-miR-93-3p, hsa-miR-93-5p, hsa-miR-938, hsa-miR-99a-3p, hsa-miR-99b-3p
